Gene list: PMC7952134 F4
Species: Homo sapiens
Database: Enrichr library PFOCR Pathways 2023
Study: PMC7952134
Set type: genes read from a pathway figure of a published paper
Resource: https://pfocr.wikipathways.org/

Genes (64):
ABI2, AKT2, AMOT, APC, APC2, ARAP1, ASAP2, ATR, BRAP, C2, CBLB, CCNB2, CDK1, CDK7, CHUK, CLIP1, CRK, DEPTOR, DHX16, DLG3, EP300, ERBB2, IRS2, IRS4, JUN,
LPAR1, MCM2, MCM4, MPDZ, MRTFB, MTOR, MYH1, MYLK, NCBP2, NCK2, NUP93, PDGFB, PML, PRKDC, PROC, PRPS1, PTEN, RBM22, RBMX, RHOA, RNPS1, ROCK2, RRAS, RUFY1, SCRIB,
SHC1, SI, SKP2, SNX2, SRSF1, SSH1, TPR, TSC2, UVRAG, VASP, WASF2, WEE1, WIPF1, ZEB2
